Organism: Homo sapiens
Source: Enrichr library GeDiPNet 2023
Set type: genes associated with a disease
Resource: http://gedipnet.bicnirrh.res.in/

Genes (9):
- AKR1C3 (aldo-keto reductase family 1 member C3)
- AR (androgen receptor)
- ASF1B (anti-silencing function 1B histone chaperone)
- CD46 (CD46 molecule)
- CENPK (centromere protein K)
- KDM1A (lysine demethylase 1A)
- TRIM24 (tripartite motif containing 24)
- ZNF217 (zinc finger protein 217)
- ZNF367 (zinc finger protein 367)

Gene set: Prostatic Cancer, Castration-Resistant
